Organism: Drosophila melanogaster
Source: FlyBase phenotype annotations (phenotypic class, or the anatomical structure affected)

Genes whose perturbation gives this phenotype (3):
- lola (longitudinals lacking): lola<c46> PMID:10479449; lola<e76> PMID:10479449; lola<1A4> PMID:10479449
- sli (slit): sli<2>
- vg (vestigial): vg<null> PMID:18987343; vg<null> PMID:20685961

Further genes annotated to more specific terms (1):
- numb (numb)

Phenotype: muscle cell of A1-7 ventral longitudinal muscle 2
Any muscle cell (FBbt:00005074) that is part of some A1-7 ventral longitudinal muscle 2 (FBbt:00058431).
Identifier: FBbt:00000603
Synonyms: A1-7 vio1 cell; A1-7 VL2 cell; muscle cell of A1-7 ventral internal oblique 1
Parent terms: is a A1-7 ventral longitudinal muscle cell; is a muscle cell of ventral longitudinal muscle 2; part of A1-7 ventral longitudinal muscle 2
Child terms with annotated genes: muscle cell of abdominal 1 ventral longitudinal muscle 2 (1); muscle cell of abdominal 2 ventral longitudinal muscle 2 (1); muscle cell of abdominal 3 ventral longitudinal muscle 2 (1); muscle cell of abdominal 4 ventral longitudinal muscle 2 (1); muscle cell of abdominal 5 ventral longitudinal muscle 2 (1); muscle cell of abdominal 6 ventral longitudinal muscle 2 (1); muscle cell of abdominal 7 ventral longitudinal muscle 2 (1)
